# Krr1

Organism: Mus musculus
Source: miEAA, miRTarBase mature

microRNAs (6):
mmu-miR-129-1-3p, mmu-miR-3087-3p, mmu-miR-3470b, mmu-miR-3085-3p, mmu-miR-129-2-3p, mmu-miR-3064-5p
